# lem-2 (LEM protein 2)

Organism: Caenorhabditis elegans
Source: GTRD 18.06
Method: at least one ChIP-seq meta-cluster of the factor in the promoter, -1000 to +100 bp from the transcription start site

Bound genes (1):
cutl-25
